Organism: Homo sapiens
Source: DisGeNET, all sources
Class: Neoplastic Process

Score below 0.1, mostly text-mined (7):
- MSH6 (mutS homolog 6)
- MLH1 (mutL homolog 1)
- MSH2 (mutS homolog 2)
- PA2G4 (proliferation-associated 2G4)
- YY1 (YY1 transcription factor)
- RAB32 (RAB32, member RAS oncogene family)
- NLK (nemo like kinase)

Disease: Microsatellite instability-high solid malignant tumor
UMLS: C4543702
